Organism: Mus musculus
Source: Gene Ontology annotations
Aspect: molecular function
Evidence codes: IBA biological aspect of ancestor; IDA direct assay; IEA electronic annotation; ISO sequence orthology; ISS sequence or structural similarity

Genes annotated directly (3):
- Hnmt: enables, IDA (has input histamine) PMID:11475331; IEA
- Inmt: enables, IBA
- Prmt1: enables, ISS; ISO

Genes annotated directly: enables, IEA (9):
Mettl23, Mettl21a, Mettl22, Mettl18, Thumpd3, Hemk1, Mettl21e, Mettl5, Eef2kmt

Further genes annotated to more specific terms (87):
Prdm2, Prmt9, Fdxacb1, Trmt11, Prmt3, Smyd5, Prdm16, Prdm8, Antkmt, Ash2l, Kmt5b, Prdm6, Nsd1, Ehmt2, Wdr5, Fbxo11, Etfbkmt, Setdb1, Prmt5, Tfb2m, Fbl, Setd6, Mettl9, Tfb1m, Spout1,
Kmt2c, Eef1akmt3, Carnmt1, Setd4, Suv39h2, Trmt1, Eef1akmt4, Setbp1, Nnmt, Gnmt, Nsd3, Dimt1, Pemt, Nsd2, Prmt2, Trp53bp1, Setd2, Ezh1, Setd7, Smyd1, Setd3, Trmt1l, Setdb2, Ezh2, Fbll1,
Prdm9, Zcchc4, Setd1b, Hemk2, Setmar, Eef1akmt2, Atpsckmt, Suv39h1, Vcpkmt, Kmt5a, Smyd2, Mettl15, Rnmt, Kmt5c, Carm1, Kmt2b, Kmt2a, Prmt8, Mettl13, Camkmt, Prmt7, Eef1akmt1, Dot1l, Kmt2d, Prmt6,
Setd5, Smyd3, Mecom, Jarid2, Ndufaf7, Smyd4, Mettl21c, Pnmt, Ash1l, Kmt2e, Setd1a, Ehmt1

GO term: N-methyltransferase activity
Catalysis of the transfer of a methyl group to the nitrogen atom of an acceptor molecule.
Identifier: GO:0008170
Parent terms: is a methyltransferase activity
Child terms with annotated genes: rRNA (adenine-N6,N6-)-dimethyltransferase activity (3); phosphatidyl-N-methylethanolamine N-methyltransferase activity (1); mRNA 5'-cap (guanine-N7-)-methyltransferase activity (1); phenylethanolamine N-methyltransferase activity (1); phosphatidylethanolamine N-methyltransferase activity (1); nicotinamide N-methyltransferase activity (1); rRNA (adenine-N6-)-methyltransferase activity (3); arginine N-methyltransferase activity (12); lysine N-methyltransferase activity (61); glycine N-methyltransferase activity (1); protein-L-histidine N-tele-methyltransferase activity (2); protein-glutamine N-methyltransferase activity (4); histamine N-methyltransferase activity (1); rRNA (uridine-N3-)-methyltransferase activity (2); rRNA (cytosine-N4-)-methyltransferase activity (1); protein-L-histidine N-pros-methyltransferase activity (2); tRNA (guanine(10)-N2)-methyltransferase activity (1); tRNA (guanine(26)-N2)-dimethyltransferase activity (1); tRNA (guanine(6)-N2)-methyltransferase activity (1); tRNA (guanine(7)-N2)-methyltransferase activity (1); tRNA (guanine(27)-N2)-dimethyltransferase activity (1)
